Organism: Homo sapiens
Source: Enrichr library DisGeNET
Set type: genes associated with a disease
Resource: https://www.disgenet.org

Genes (83):
CTSK TRPS1 ACP5 WNT5A OBSL1 DVL1 PTCH1 ABCA5 ZMPSTE24 THRA SETD5 RECQL4 CYP27B1 ATP6V0A2 EVC GHR EDA SNX14 SEC23A P4HB MMP2 HDAC8 FGF3 PDGFRB IDS
SMC1A KCTD1 BCOR LMNA KCNH1 ANTXR1 STAT3 GDF5 FAT4 CUL7 STX16 SUOX SEMA3E SLC29A3 CHST3 PDE4D ARID1B AMER1 SH3PXD2B CLCN7 FLNA ZEB2 CHD7 ADAMTS3 LONP1
RUNX2 EDA2R EVC2 KMT2A PORCN IKBKG MSX1 VDR ENPP1 TCIRG1 SMC3 KAT6B PRKAR1A POLR3B UBR1 TNFSF11 SP7 DMP1 PIK3R1 TWIST2 GNAS IL11RA SNX10 FGFR2 IGF1
CCDC8 GJA1 SEC24D FAM20A RAD21 CCBE1 NIPBL SLC39A13

Set: Late tooth eruption
